Organism: Homo sapiens
Source: TFLink, small- and large-scale evidence (part 3 of 5)

Targets, continued:
INTS4, INTS5, INTS6, INTS6L, INTS7, INTS8, INTS9, INTU, INVS, IP6K1, IP6K2, IP6K3, IPCEF1, IPMK, IPO11, IPO13, IPO4, IPO5, IPO7, IPO8, IPO9, IPPK, IQANK1, IQCB1, IQCC,
IQCE, IQCF1, IQCF2, IQCH, IQCJ, IQCK, IQCM, IQCN, IQGAP1, IQGAP2, IQGAP3, IQSEC1, IQSEC2, IQSEC3, IQUB, IRAG1, IRAG2, IRAK1, IRAK1BP1, IRAK2, IRAK3, IRAK4, IREB2, IRF1, IRF2,
IRF2BP1, IRF2BP2, IRF2BPL, IRF3, IRF4, IRF5, IRF6, IRF7, IRF8, IRF9, IRGC, IRGM, IRGQ, IRS1, IRS2, IRS4, IRX1, IRX2, IRX2-DT, IRX3, IRX4, IRX5, IRX6, ISCA1, ISCA2,
ISCU, ISG15, ISG20, ISG20L2, ISL1, ISL2, ISLR, ISLR2, ISM1, ISM2, ISOC1, ISOC2, IST1, ISX, ISY1, ISYNA1, ITCH, ITFG1, ITFG2, ITGA1, ITGA10, ITGA11, ITGA2, ITGA2B, ITGA3,
ITGA4, ITGA5, ITGA6, ITGA7, ITGA8, ITGA9, ITGAD, ITGAE, ITGAL, ITGAM, ITGAV, ITGAX, ITGB1, ITGB1BP1, ITGB1BP2, ITGB2, ITGB3, ITGB3BP, ITGB4, ITGB5, ITGB6, ITGB7, ITGB8, ITGBL1, ITIH1,
ITIH2, ITIH3, ITIH4, ITIH5, ITK, ITLN1, ITLN2, ITM2A, ITM2B, ITM2C, ITPA, ITPK1, ITPKA, ITPKB, ITPKC, ITPR1, ITPR2, ITPR3, ITPRID1, ITPRID2, ITPRIP, ITPRIPL1, ITPRIPL2, ITSN1, ITSN2,
IVD, IVL, IVNS1ABP, IWS1, IYD, IZUMO1, IZUMO1R, IZUMO2, IZUMO3, IZUMO4, JADE1, JADE2, JADE3, JAG1, JAG2, JAGN1, JAK1, JAK2, JAK3, JAKMIP1, JAKMIP2, JAKMIP3, JAM2, JAM3, JAML,
JARID2, JAZF1, JCAD, JCHAIN, JDP2, JHY, JKAMP, JMJD1C, JMJD4, JMJD6, JMJD7, JMJD8, JMY, JOSD1, JOSD2, JPH1, JPH2, JPH3, JPH4, JPT1, JPT2, JRK, JRKL, JSRP1, JTB,
JUN, JUNB, JUND, JUP, KAAG1, KALRN, KANK1, KANK2, KANK3, KANK4, KANSL1, KANSL1L, KANSL2, KANSL3, KANTR, KARS1, KASH5, KAT14, KAT2A, KAT2B, KAT5, KAT6A, KAT6B, KAT7, KAT8,
KATNA1, KATNAL1, KATNAL2, KATNB1, KATNBL1, KATNIP, KAZALD1, KAZN, KBTBD11, KBTBD12, KBTBD13, KBTBD2, KBTBD3, KBTBD4, KBTBD6, KBTBD7, KBTBD8, KCMF1, KCNA1, KCNA2, KCNA3, KCNA4, KCNA5, KCNA6, KCNA7,
KCNAB1, KCNAB2, KCNAB3, KCNB1, KCNB2, KCNC1, KCNC2, KCNC3, KCNC4, KCND1, KCND2, KCND3, KCNE1, KCNE2, KCNE3, KCNE4, KCNE5, KCNF1, KCNG1, KCNG2, KCNG3, KCNG4, KCNH1, KCNH2, KCNH3,
KCNH4, KCNH5, KCNH6, KCNH7, KCNH8, KCNIP1, KCNIP2, KCNIP3, KCNIP4, KCNJ1, KCNJ10, KCNJ11, KCNJ12, KCNJ13, KCNJ14, KCNJ15, KCNJ16, KCNJ2, KCNJ3, KCNJ4, KCNJ5, KCNJ5-AS1, KCNJ6, KCNJ8, KCNJ9,
KCNK1, KCNK10, KCNK12, KCNK13, KCNK15, KCNK16, KCNK17, KCNK18, KCNK2, KCNK3, KCNK4, KCNK5, KCNK6, KCNK7, KCNK9, KCNMA1, KCNMB2, KCNMB3, KCNMB4, KCNN1, KCNN2, KCNN3, KCNN4, KCNQ1, KCNQ2,
KCNQ3, KCNQ4, KCNQ5, KCNRG, KCNS1, KCNS2, KCNS3, KCNT1, KCNT2, KCNU1, KCNV1, KCP, KCTD1, KCTD10, KCTD11, KCTD12, KCTD13, KCTD14, KCTD15, KCTD16, KCTD17, KCTD18, KCTD19, KCTD2, KCTD20,
KCTD21, KCTD3, KCTD4, KCTD5, KCTD6, KCTD7, KCTD8, KCTD9, KDELR1, KDELR2, KDELR3, KDF1, KDM1A, KDM1B, KDM2A, KDM2B, KDM3A, KDM3B, KDM4A, KDM4B, KDM4C, KDM4D, KDM5A, KDM5B, KDM5C,
KDM5D, KDM6A, KDM6B, KDM7A, KDM8, KDR, KDSR, KEAP1, KEL, KERA, KGD4, KHDC1, KHDC1L, KHDC4, KHDRBS1, KHDRBS2, KHDRBS3, KHK, KHNYN, KHSRP, KIAA0040, KIAA0232, KIAA0319, KIAA0319L, KIAA0408,
KIAA0513, KIAA0586, KIAA0753, KIAA0825, KIAA0930, KIAA1143, KIAA1191, KIAA1217, KIAA1328, KIAA1549, KIAA1586, KIAA1614, KIAA1671, KIAA1755, KIAA1958, KIAA2012, KIAA2013, KICS2, KIDINS220, KIF11, KIF12, KIF13A, KIF13B, KIF14, KIF15,
KIF16B, KIF17, KIF18A, KIF18B, KIF19, KIF1A, KIF1B, KIF1C, KIF20A, KIF20B, KIF21A, KIF21B, KIF22, KIF23, KIF25, KIF26A, KIF26B, KIF27, KIF2A, KIF2B, KIF2C, KIF3A, KIF3B, KIF3C, KIF4A,
KIF4B, KIF5A, KIF5B, KIF5C, KIF6, KIF7, KIF9, KIFAP3, KIFBP, KIFC1, KIFC2, KIFC3, KIN, KIR3DX1, KIRREL1, KIRREL2, KIRREL3, KISS1, KISS1R, KIT, KITLG, KIZ, KL, KLB, KLC1,
KLC2, KLC3, KLC4, KLF1, KLF10, KLF11, KLF12, KLF13, KLF14, KLF15, KLF16, KLF17, KLF2, KLF3, KLF4, KLF5, KLF6, KLF7, KLF8, KLF9, KLHDC1, KLHDC10, KLHDC2, KLHDC3, KLHDC4,
KLHDC7A, KLHDC7B, KLHDC8A, KLHDC8B, KLHDC9, KLHL1, KLHL10, KLHL11, KLHL12, KLHL13, KLHL14, KLHL15, KLHL17, KLHL18, KLHL2, KLHL20, KLHL21, KLHL22, KLHL23, KLHL24, KLHL25, KLHL26, KLHL27, KLHL28, KLHL29,
KLHL3, KLHL30, KLHL31, KLHL32, KLHL33, KLHL34, KLHL35, KLHL36, KLHL38, KLHL4, KLHL40, KLHL41, KLHL42, KLHL5, KLHL6, KLHL7, KLHL8, KLHL9, KLK1, KLK10, KLK12, KLK13, KLK2, KLK3, KLK4,
KLK5, KLK6, KLK8, KLKB1, KLLN, KLRC2, KLRC4-KLRK1, KLRD1, KLRF1, KLRF2, KLRG1, KLRG2, KLRK1, KMO, KMT2A, KMT2B, KMT2C, KMT2D, KMT2E, KMT5A, KMT5B, KMT5C, KNCN, KNDC1, KNG1,
KNL1, KNOP1, KNSTRN, KNTC1, KPNA1, KPNA2, KPNA3, KPNA4, KPNA5, KPNA6, KPNA7, KPNB1, KPRP, KPTN, KRABD1, KRABD2, KRABD3, KRABD4, KRABD5, KRAS, KRCC1, KREMEN1, KREMEN2, KRI1, KRIT1,
KRR1, KRT10, KRT10-AS1, KRT12, KRT13, KRT14, KRT15, KRT16, KRT17, KRT18, KRT19, KRT2, KRT20, KRT222, KRT23, KRT24, KRT26, KRT27, KRT28, KRT3, KRT33B, KRT34, KRT36, KRT4, KRT5,
KRT6A, KRT7, KRT77, KRT78, KRT79, KRT8, KRT80, KRT83, KRT84, KRT86, KRTAP10-10, KRTAP10-11, KRTAP10-3, KRTAP10-5, KRTAP10-6, KRTAP10-7, KRTAP10-8, KRTAP12-1, KRTAP12-3, KRTAP16-1, KRTAP19-1, KRTAP2-3, KRTAP2-4, KRTAP3-1, KRTAP3-2,
KRTAP3-3, KRTAP4-1, KRTAP4-11, KRTAP4-16, KRTAP4-2, KRTAP4-3, KRTAP4-4, KRTAP4-7, KRTAP4-8, KRTAP4-9, KRTAP5-1, KRTAP5-11, KRTAP5-2, KRTAP5-5, KRTAP5-7, KRTAP9-4, KRTAP9-6, KRTCAP2, KRTCAP3, KRTDAP, KSR1, KSR2, KTI12, KTN1, KXD1,
KY, KYAT1, KYAT3, KYNU, L1CAM, L2HGDH, L3HYPDH, L3MBTL1, L3MBTL2, L3MBTL3, L3MBTL4, LACC1, LACTB, LACTB2, LAD1, LAG3, LAGE3, LAIR1, LAIR2, LAMA1, LAMA2, LAMA3, LAMA4, LAMA5, LAMB1,
LAMB2, LAMB3, LAMB4, LAMC1, LAMC2, LAMC3, LAMP1, LAMP2, LAMP3, LAMTOR1, LAMTOR2, LAMTOR3, LAMTOR4, LAMTOR5, LANCL1, LANCL2, LANCL3, LAP3, LAPTM4A, LAPTM4B, LAPTM5, LARGE1, LARGE2, LARP1, LARP1B,
LARP4, LARP4B, LARP6, LARP7, LARS1, LARS2, LAS1L, LASP1, LAT, LAT2, LATS1, LATS2, LAX1, LAYN, LBH, LBHD1, LBP, LBR, LBX1, LBX2, LCA5, LCA5L, LCAT, LCE3A, LCE3B,
LCK, LCLAT1, LCMT1, LCMT2, LCN10, LCN12, LCN15, LCN2, LCN6, LCN8, LCNL1, LCOR, LCORL, LCP1, LCP2, LCTL, LDAF1, LDAH, LDB1, LDB2, LDB3, LDHA, LDHB, LDHC, LDHD,
LDLR, LDLRAD2, LDLRAD3, LDLRAD4, LDLRAP1, LDOC1, LECT2, LEF1, LEFTY1, LEFTY2, LEKR1, LEMD1, LEMD2, LEMD3, LENEP, LENG1, LENG8, LEO1, LEP, LEPR, LEPROT, LEPROTL1, LETM1, LETM2, LETMD1,
LEUTX, LFNG, LGALS1, LGALS12, LGALS2, LGALS3, LGALS3BP, LGALS4, LGALS7, LGALS8, LGALS9, LGALS9C, LGALSL, LGI1, LGI2, LGI3, LGI4, LGMN, LGR4, LGR5, LGR6, LGSN, LHB, LHCGR, LHFPL1,
LHFPL2, LHFPL3, LHFPL4, LHFPL5, LHFPL6, LHFPL7, LHPP, LHX1, LHX2, LHX3, LHX4, LHX6, LHX8, LHX9, LIAS, LIAT1, LIF, LIFR, LIG1, LIG3, LIG4, LILRA1, LILRA2, LILRA4, LILRA6,
LILRB1, LILRB2, LILRB3, LILRB4, LIM2, LIMA1, LIMCH1, LIMD1, LIMD2, LIME1, LIMK1, LIMK2, LIMS1, LIMS2, LIN28A, LIN28B, LIN37, LIN52, LIN54, LIN7A, LIN7B, LIN7C, LIN9, LINC02693, LINC02694,
LINC02898, LINC02914, LINC02961, LINC03040, LINC03041, LINC03042, LINC03043, LINGO1, LINGO3, LINS1, LIPA, LIPC, LIPE, LIPG, LIPH, LIPK, LIPM, LIPN, LIPT1, LIPT2, LITAF, LITAFD, LIX1, LIX1L, LKAAEAR1,
LLGL1, LLGL2, LLPH, LMAN1, LMAN1L, LMAN2, LMAN2L, LMBR1, LMBR1L, LMBRD1, LMBRD2, LMCD1, LMF1, LMF2, LMLN, LMNA, LMNB1, LMNB2, LMNTD1, LMNTD2, LMO1, LMO2, LMO3, LMO4, LMO7,
LMO7DN, LMOD1, LMOD3, LMTK1, LMTK2, LMTK3, LMX1A, LMX1B, LNP1, LNPEP, LNPK, LNX1, LNX2, LOC100505841, LOC102723971, LOC102724159, LOC102724560, LOC112694756, LOC114841037, LOC400499, LOC402624, LOC441493, LOC645967, LOC730098, LONP1,
LONP2, LONRF1, LONRF2, LONRF3, LOX, LOXHD1, LOXL1, LOXL2, LOXL3, LOXL4, LPAR1, LPAR2, LPAR3, LPAR5, LPAR6, LPCAT1, LPCAT2, LPCAT3, LPCAT4, LPGAT1, LPIN1, LPIN2, LPIN3, LPL, LPO,
LPP, LPXN, LRAT, LRATD1, LRATD2, LRBA, LRCH1, LRCH3, LRCH4, LRCOL1, LRFN2, LRFN3, LRFN4, LRFN5, LRG1, LRGUK, LRIF1, LRIG1, LRIG2, LRIG3, LRIT1, LRIT2, LRMDA, LRP1, LRP10,
LRP11, LRP12, LRP1B, LRP2, LRP2BP, LRP3, LRP4, LRP5, LRP5L, LRP6, LRP8, LRPAP1, LRPPRC, LRR1, LRRC1, LRRC10, LRRC10B, LRRC14, LRRC14B, LRRC15, LRRC17, LRRC2, LRRC20, LRRC23, LRRC24,
LRRC25, LRRC26, LRRC27, LRRC28, LRRC31, LRRC32, LRRC34, LRRC36, LRRC37A3, LRRC37B, LRRC38, LRRC39, LRRC3B, LRRC3C, LRRC4, LRRC40, LRRC41, LRRC42, LRRC43, LRRC45, LRRC46, LRRC47, LRRC49, LRRC4B, LRRC4C,
LRRC52, LRRC53, LRRC55, LRRC56, LRRC57, LRRC58, LRRC59, LRRC61, LRRC63, LRRC7, LRRC70, LRRC71, LRRC72, LRRC73, LRRC74A, LRRC74B, LRRC75A, LRRC75B, LRRC8A, LRRC8B, LRRC8C, LRRC8D, LRRC8E, LRRC9, LRRCC1,
LRRD1, LRRFIP1, LRRFIP2, LRRIQ1, LRRIQ3, LRRIQ4, LRRK1, LRRK2, LRRN1, LRRN2, LRRN3, LRRN4, LRRN4CL, LRRTM1, LRRTM3, LRRTM4, LRSAM1, LRTM1, LRTM2, LRTM3, LRTOMT, LRWD1, LSAMP, LSG1, LSM1,
LSM10, LSM11, LSM12, LSM14A, LSM14B, LSM2, LSM3, LSM4, LSM5, LSM6, LSM7, LSM8, LSMEM1, LSP1, LSR, LSS, LST1, LTA, LTA4H, LTAP1, LTB, LTB4R, LTB4R2, LTBP1, LTBP2,
LTBP3, LTBP4, LTBR, LTC4S, LTF, LTK, LTN1, LTO1, LTV1, LUC7L, LUC7L2, LUC7L3, LUM, LURAP1, LURAP1L, LUZP1, LUZP2, LUZP4, LUZP6, LVRN, LXN, LY6D, LY6E, LY6G5C, LY6G6D,
LY6G6E, LY6G6F, LY6H, LY6K, LY75, LY86, LY9, LY96, LYAR, LYL1, LYN, LYNX1, LYPD1, LYPD2, LYPD3, LYPD4, LYPD5, LYPD6, LYPD6B, LYPLA1, LYPLA2, LYPLAL1, LYRM1, LYRM2, LYRM4,
LYRM7, LYRM9, LYSET, LYSMD1, LYSMD2, LYSMD3, LYSMD4, LYST, LYVE1, LYZ, LYZL1, LYZL2, LYZL4, LYZL6, LZIC, LZTFL1, LZTR1, LZTS1, LZTS2, LZTS3, M1AP, M6PR, MAB21L1, MAB21L2, MAB21L3,
MAB21L4, MACC1, MACF1, MACIR, MACO1, MACROD1, MACROD2, MACROH2A1, MACROH2A2, MAD1L1, MAD2L1, MAD2L1BP, MAD2L2, MADCAM1, MADD, MAEA, MAEL, MAF, MAF1, MAFA, MAFB, MAFF, MAFG, MAFK, MAG,
MAGEA12, MAGEA4, MAGEA8, MAGEB2, MAGED1, MAGED2, MAGED4, MAGEF1, MAGEH1, MAGEL2, MAGI1, MAGI2, MAGI3, MAGIX, MAGOH, MAGOHB, MAGT1, MAIP1, MAJIN, MAK, MAK16, MAL, MAL2, MALL, MALRD1,
MALSU1, MALT1, MAMDC2, MAMDC4, MAML1, MAML2, MAML3, MAMLD1, MAMSTR, MAN1A1, MAN1A2, MAN1B1, MAN1C1, MAN2A1, MAN2A2, MAN2B1, MAN2B2, MAN2C1, MANBA, MANBAL, MANEA, MANEAL, MANF, MANSC1, MANSC4,
MAOA, MAOB, MAP10, MAP1A, MAP1B, MAP1LC3A, MAP1LC3B, MAP1LC3B2, MAP1LC3C, MAP1S, MAP2, MAP2K1, MAP2K2, MAP2K3, MAP2K4, MAP2K5, MAP2K6, MAP2K7, MAP3K1, MAP3K10, MAP3K11, MAP3K12, MAP3K13, MAP3K14, MAP3K15,
MAP3K19, MAP3K2, MAP3K20, MAP3K21, MAP3K3, MAP3K4, MAP3K5, MAP3K6, MAP3K7, MAP3K7CL, MAP3K8, MAP3K9, MAP4, MAP4K1, MAP4K2, MAP4K3, MAP4K4, MAP4K5, MAP6, MAP6D1, MAP7, MAP7D1, MAP7D2, MAP7D3, MAP9,
MAPDA, MAPK1, MAPK10, MAPK11, MAPK12, MAPK13, MAPK14, MAPK15, MAPK1IP1L, MAPK3, MAPK4, MAPK6, MAPK7, MAPK8, MAPK8IP1, MAPK8IP2, MAPK8IP3, MAPK9, MAPKAP1, MAPKAPK2, MAPKAPK3, MAPKAPK5, MAPKBP1, MAPRE1, MAPRE2,
MAPRE3, MAPT, MARCHF1, MARCHF10, MARCHF2, MARCHF3, MARCHF4, MARCHF5, MARCHF6, MARCHF7, MARCHF8, MARCHF9, MARCKS, MARCKSL1, MARCO, MARF1, MARK1, MARK2, MARK3, MARK4, MARS1, MARS2, MARVELD1, MARVELD2, MARVELD3,
MAS1, MASP1, MASP2, MAST1, MAST2, MAST3, MAST4, MASTL, MAT1A, MAT2A, MAT2B, MATCAP1, MATCAP2, MATK, MATN1, MATN2, MATN3, MATN4, MATR3, MAU2, MAVS, MAX, MAZ, MB, MB21D2,
MBD1, MBD2, MBD3, MBD3L1, MBD3L2, MBD4, MBD5, MBD6, MBIP, MBL2, MBLAC1, MBLAC2, MBNL1, MBNL2, MBNL3, MBOAT1, MBOAT2, MBOAT4, MBOAT7, MBP, MBTD1, MBTPS1, MBTPS2, MC1R, MC2R,
MC3R, MC4R, MC5R, MCAM, MCAT, MCC, MCCC1, MCCC2, MCEE, MCEMP1, MCF2L, MCF2L2, MCFD2, MCHR1, MCHR2, MCIDAS, MCL1, MCM10, MCM2, MCM3, MCM3AP, MCM4, MCM5, MCM6, MCM7,
MCM8, MCM9, MCMBP, MCMDC2, MCOLN1, MCOLN2, MCOLN3, MCPH1, MCRIP1, MCRIP2, MCRS1, MCTP1, MCTP2, MCTS1, MCU, MCUB, MCUR1, MDC1, MDFI, MDFIC, MDGA1, MDGA2, MDH1, MDH1B, MDH2,
MDK, MDM2, MDM4, MDN1, MDP1, MDS2, ME1, ME2, ME3, MEA1, MEAF6, MEAK7, MECOM, MECP2, MECR, MED1, MED10, MED11, MED12, MED12L, MED13, MED13L, MED14, MED15, MED16,
MED17, MED18, MED19, MED20, MED21, MED22, MED23, MED24, MED25, MED26, MED27, MED28, MED29, MED30, MED31, MED4, MED6, MED7, MED8, MED9, MEDAG, MEF2A, MEF2B, MEF2C, MEF2D,
MEFV, MEGF10, MEGF11, MEGF6, MEGF8, MEGF9, MEI1, MEIG1, MEIKIN, MEIOB, MEIOC, MEIS1, MEIS2, MEIS3, MELK, MELTF, MEMO1, MEN1, MEOX1, MEOX2, MEP1A, MEPCE, MEPE, MERTK, MESD,
MESP1, MESP2, MEST, MET, METAP1, METAP1D, METAP2, METRN, METRNL, METTL1, METTL13, METTL14, METTL15, METTL16, METTL17, METTL18, METTL21A, METTL22, METTL23, METTL24, METTL25, METTL25B, METTL26, METTL27, METTL2A,
METTL2B, METTL3, METTL4, METTL5, METTL6, METTL8, METTL9, MEX3A, MEX3B, MEX3C, MEX3D, MFAP1, MFAP2, MFAP3, MFAP3L, MFAP4, MFAP5, MFF, MFGE8, MFHAS1, MFN1, MFN2, MFNG, MFRP, MFSD1,
MFSD11, MFSD12, MFSD2A, MFSD2B, MFSD6, MFSD6L, MFSD8, MGA, MGAM, MGAM2, MGARP, MGAT1, MGAT2, MGAT3, MGAT4A, MGAT4B, MGAT4C, MGAT5, MGAT5B, MGLL, MGME1, MGMT, MGP, MGRN1, MGST1,
MGST2, MGST3, MIA2, MIA3, MIB1, MIB2, MICAL1, MICAL2, MICAL3, MICALL1, MICALL2, MICB, MICOS10, MICOS10-NBL1, MICOS13, MICU1, MICU2, MICU3, MID1, MID1IP1, MID2, MIDEAS, MIDN, MIEF1, MIEF2,
MIEN1, MIER1, MIER2, MIER3, MIF, MIF4GD, MIGA1, MIGA2, MIIP, MILR1, MIMS1, MIMS2, MINAR1, MINAR2, MINDY1, MINDY2, MINDY3, MINDY4, MINDY4B, MINK1, MINPP1, MIOS, MIOX, MIP, MIPEP,
MIPOL1, MIR1915HG, MIR9-1HG, MIS12, MIS18A, MIS18BP1, MISFA, MISO1, MISP, MISP3, MITD1, MITF, MIX23, MIXL1, MKI67, MKKS, MKLN1, MKNK1, MKNK2, MKRN1, MKRN2, MKRN2OS, MKRN3, MKS1, MKX,
MLANA, MLC1, MLEC, MLF1, MLF2, MLH1, MLH3, MLIP, MLKL, MLLT1, MLLT10, MLLT11, MLLT3, MLLT6, MLN, MLNR, MLPH, MLST8, MLX, MLXIP, MLXIPL, MLYCD, MMAA, MMAB, MMACHC,
MMADHC, MMD, MME, MMEL1, MMGT1, MMP1, MMP10, MMP11, MMP12, MMP14, MMP15, MMP16, MMP17, MMP19, MMP2, MMP20, MMP23B, MMP24, MMP24OS, MMP25, MMP26, MMP28, MMP3, MMP7, MMP8,
MMP9, MMRN1, MMRN2, MMS19, MMS22L, MMUT, MN1, MNAT1, MND1, MNDA, MNMIP1, MNS1, MNT, MNX1, MOAP1, MOB1A, MOB1B, MOB3A, MOB3B, MOB3C, MOB4, MOBP, MOCOS, MOCS1, MOCS2,
MOCS3, MOG, MOGAT1, MOGAT2, MOGAT3, MOGS, MOK, MON1A, MON1B, MON2, MORC1, MORC2, MORC3, MORC4, MORF4L1, MORF4L2, MORN1, MORN2, MORN3, MORN4, MORN5, MOSMO, MOSPD1, MOSPD2, MOSPD3,
MOV10, MOV10L1, MOXD1, MPC1, MPC2, MPDU1, MPDZ, MPEG1, MPG, MPHOSPH10, MPHOSPH6, MPHOSPH8, MPHOSPH9, MPI, MPIG6B, MPL, MPLKIP, MPND, MPO, MPP1, MPP2, MPP3, MPP4, MPP7, MPPE1,
MPPED1, MPPED2, MPRIP, MPST, MPV17, MPV17L, MPV17L2, MPZ, MPZL1, MPZL2, MPZL3, MR1, MRAP, MRAP2, MRAS, MRC1, MRC2, MRE11, MREG, MRFAP1, MRFAP1L1, MRGBP, MRGPRE, MRGPRF, MRGPRX2,
MRI1, MRM1, MRM2, MRM3, MRNIP, MRO, MROH1, MROH5, MROH6, MROH7, MROH8, MROH9, MRPL1, MRPL10, MRPL11, MRPL12, MRPL13, MRPL14, MRPL15, MRPL16, MRPL17, MRPL18, MRPL19, MRPL2, MRPL20,
MRPL21, MRPL22, MRPL23, MRPL24, MRPL27, MRPL28, MRPL3, MRPL30, MRPL32, MRPL33, MRPL34, MRPL35, MRPL36, MRPL37, MRPL38, MRPL39, MRPL4, MRPL40, MRPL41, MRPL42, MRPL43, MRPL44, MRPL45, MRPL46, MRPL47,
MRPL48, MRPL49, MRPL50, MRPL51, MRPL52, MRPL53, MRPL54, MRPL55, MRPL57, MRPL58, MRPL9, MRPS10, MRPS11, MRPS12, MRPS14, MRPS15, MRPS16, MRPS17, MRPS18A, MRPS18B, MRPS18C, MRPS2, MRPS21, MRPS22, MRPS23,
MRPS24, MRPS25, MRPS26, MRPS27, MRPS28, MRPS30, MRPS31, MRPS33, MRPS34, MRPS35, MRPS5, MRPS6, MRPS7, MRPS9, MRRF, MRS2, MRTFA, MRTFB, MRTO4, MS4A10, MS4A12, MS4A13, MS4A14, MS4A15, MS4A2,
MS4A3, MS4A4A, MS4A4E, MS4A5, MS4A6A, MS4A6E, MS4A7, MS4A8, MSANTD1, MSANTD2, MSANTD3, MSANTD4, MSC, MSGN1, MSH2, MSH3, MSH4, MSH5, MSH6, MSI1, MSI2, MSL1, MSL2, MSL3, MSLN,
MSLNL, MSMO1, MSMP, MSN, MSR1, MSRA, MSRB1, MSRB2, MSRB3, MSS51, MST1, MST1R, MSTO1, MSX1, MSX2, MT-ATP6, MT-ATP8, MT-CO1, MT-CO2, MT-CYB, MT-ND1, MT-ND2, MT-ND3, MT-ND4, MT-ND4L,
MT-ND5, MT-ND6, MT1A, MT1E, MT1F, MT1G, MT1M, MT1X, MT2A, MT3, MTA1, MTA2, MTA3, MTAP, MTARC1, MTARC2, MTBP, MTCH1, MTCH2, MTCL1, MTCL2, MTCL3, MTCP1, MTDH, MTERF1,
MTERF2, MTERF3, MTERF4, MTF1, MTF2, MTFMT, MTFP1, MTFR1, MTFR1L, MTFR2, MTG1, MTG2, MTHFD1, MTHFD1L, MTHFD2, MTHFD2L, MTHFR, MTHFS, MTHFSD, MTIF2, MTIF3, MTLN, MTM1, MTMR1, MTMR10,
MTMR11, MTMR12, MTMR14, MTMR2, MTMR3, MTMR4, MTMR6, MTMR7, MTMR8, MTMR9, MTNAP1, MTNR1A, MTNR1B, MTO1, MTOR, MTPAP, MTPN, MTR, MTRES1, MTREX, MTRF1, MTRF1L, MTRFR, MTRNR2L1, MTRNR2L5,
MTRR, MTSS1, MTSS2, MTTP, MTURN, MTUS1, MTUS2, MTX1, MTX2, MTX3, MUC1, MUC12, MUC13, MUC2, MUC20, MUC22, MUC3A, MUC4, MUC5AC, MUC5B, MUC6, MUCL1, MUL1, MUS81, MUSK,
MUSTN1, MUTYH, MVB12A, MVB12B, MVD, MVK, MVP, MX1, MX2, MXD1, MXD3, MXD4, MXI1, MXRA7, MXRA8, MYADM, MYB, MYBBP1A, MYBL1, MYBL2, MYBPC1, MYBPC2, MYBPH, MYBPHL, MYC,
MYCBP, MYCBP2, MYCBPAP, MYCL, MYCN, MYCT1, MYD88, MYDGF, MYEF2, MYEOV, MYG1, MYH10, MYH11, MYH13, MYH14, MYH15, MYH3, MYH6, MYH7B, MYH8, MYH9, MYL10, MYL11, MYL12A, MYL12B,
MYL2, MYL3, MYL4, MYL5, MYL6, MYL6B, MYL9, MYLIP, MYLK, MYLK2, MYLK3, MYLK4, MYMK, MYNN, MYO10, MYO15A, MYO15B, MYO16, MYO18A, MYO18B, MYO19, MYO1A, MYO1B, MYO1C, MYO1D,
MYO1E, MYO1F, MYO1G, MYO1H, MYO3A, MYO3B, MYO5A, MYO5B, MYO5C, MYO6, MYO7A, MYO7B, MYO9A, MYO9B, MYOC, MYOCD, MYOCOS, MYOD1, MYOF, MYOG, MYOM1, MYOM2, MYOM3, MYORG, MYOT,
MYOZ1, MYOZ2, MYOZ3, MYPN, MYPOP, MYRF, MYRFL, MYRIP, MYSM1, MYT1, MYT1L, MYZAP, MZB1, MZF1, MZT1, MZT2A, MZT2B, N4BP1, N4BP2, N4BP2L1, N4BP2L2, N4BP3, NAA10, NAA11, NAA15,
NAA16, NAA20, NAA25, NAA30, NAA35, NAA38, NAA40, NAA50, NAA60, NAA80, NAAA, NAALAD2, NAALADL1, NAALADL2, NAB1, NAB2, NABP1, NABP2, NACA, NACAD, NACC1, NACC2, NADK, NADK2, NADSYN1,
NAE1, NAF1, NAGA, NAGK, NAGLU, NAGPA, NAGS, NAIF1, NALCN, NALF1, NALF2, NAMPT, NANOG, NANOGP8, NANOS1, NANOS2, NANOS3, NANP, NANS, NAP1L1, NAP1L2, NAP1L3, NAP1L4, NAP1L5, NAP1L6P,
NAPA, NAPB, NAPEPLD, NAPG, NAPRT, NAPSA, NARF, NARS1, NARS2, NASP, NAT1, NAT10, NAT14, NAT16, NAT2, NAT8, NAT9, NATD1, NAV1, NAV2, NAV3, NAXD, NAXE, NBAS, NBDY,
NBEA, NBEAL1, NBEAL2, NBL1, NBN, NBPF1, NBPF10, NBPF11, NBPF12, NBPF14, NBPF15, NBPF19, NBPF26, NBPF3, NBPF9, NBR1, NCALD, NCAM1, NCAM2, NCAN, NCAPD2, NCAPD3, NCAPG, NCAPG2, NCAPH,
NCAPH2, NCBP1, NCBP2, NCBP2AS2, NCBP2L, NCBP3, NCCRP1, NCDN, NCEH1, NCF2, NCF4, NCK1, NCK2, NCKAP1, NCKAP1L, NCKAP5, NCKAP5L, NCKIPSD, NCLN, NCMAP, NCOA1, NCOA2, NCOA3, NCOA4, NCOA5,
NCOA6, NCOA7, NCOR1, NCOR2, NCR1, NCR2, NCR3, NCR3LG1, NCS1, NCSTN, NDC1, NDC80, NDE1, NDEL1, NDFIP1, NDFIP2, NDN, NDNF, NDOR1, NDP, NDRG1, NDRG2, NDRG3, NDRG4, NDST1,
NDST2, NDST3, NDST4, NDUFA1, NDUFA10, NDUFA11, NDUFA12, NDUFA13, NDUFA2, NDUFA3, NDUFA5, NDUFA6, NDUFA7, NDUFA8, NDUFA9, NDUFAB1, NDUFAF1, NDUFAF2, NDUFAF3, NDUFAF4, NDUFAF5, NDUFAF6, NDUFAF7, NDUFAF8, NDUFB1,
NDUFB10, NDUFB11, NDUFB2, NDUFB3, NDUFB4, NDUFB5, NDUFB6, NDUFB7, NDUFB8, NDUFB9, NDUFC1, NDUFC2, NDUFC2-KCTD14, NDUFS1, NDUFS2, NDUFS3, NDUFS4, NDUFS5, NDUFS6, NDUFS7, NDUFS8, NDUFV1, NDUFV2, NDUFV3, NEB,
NEBL, NECAB1, NECAB2, NECAB3, NECAP1, NECAP2, NECTIN1, NECTIN2, NECTIN3, NECTIN4, NEDD1, NEDD4, NEDD4L, NEDD8, NEDD8-MDP1, NEDD9, NEFH, NEFL, NEFM, NEGR1, NEIL1, NEIL2, NEIL3, NEK1, NEK10,
NEK11, NEK2, NEK3, NEK4, NEK5, NEK6, NEK7, NEK8, NEK9, NELFA, NELFB, NELFCD, NELFE, NELL1, NELL2, NEMF, NEMP1, NEMP2, NENF, NEO1, NES, NET1, NETO1, NETO2, NEU1,
NEU3, NEU4, NEURL1, NEURL1B, NEURL2, NEURL3, NEURL4, NEUROD1, NEUROD2, NEUROD4, NEUROD6, NEUROG1, NEUROG2, NEUROG3, NEXMIF, NEXN, NF1, NF2, NFAM1, NFASC, NFAT5, NFATC1, NFATC2, NFATC2IP, NFATC3,
NFATC4, NFE2, NFE2L1, NFE2L2, NFE2L3, NFIA, NFIB, NFIC, NFIL3, NFIX, NFKB1, NFKB2, NFKBIA, NFKBIB, NFKBID, NFKBIE, NFKBIL1, NFKBIZ, NFRKB, NFS1, NFU1, NFX1, NFXL1, NFYA, NFYB,
NFYC, NGDN, NGEF, NGF, NGFR, NGLY1, NGRN, NHEJ1, NHERF1, NHERF2, NHLH1, NHLH2, NHLRC1, NHLRC2, NHLRC3, NHLRC4, NHP2, NHS, NHSL1, NHSL2, NHSL3, NIBAN1, NIBAN2, NIBAN3, NICN1,
NICOL1, NID1, NID2, NIF3L1, NIFK, NIM1K, NIN, NINJ1, NINJ2, NINL, NIP7, NIPA1, NIPA2, NIPAL1, NIPAL2, NIPAL3, NIPAL4, NIPBL, NIPSNAP1, NIPSNAP2, NIPSNAP3A, NIPSNAP3B, NISCH, NIT1, NIT2,
NKAIN1, NKAIN2, NKAIN3, NKAIN4, NKAP, NKAPD1, NKD1, NKD2, NKG7, NKIRAS1, NKIRAS2, NKPD1, NKRF, NKTR, NKX1-1, NKX1-2, NKX2-1, NKX2-2, NKX2-3, NKX2-4, NKX2-5, NKX2-6, NKX2-8, NKX3-1, NKX3-2,
NKX6-1, NKX6-2, NKX6-3, NLE1, NLGN1, NLGN2, NLGN3, NLGN4X, NLGN4Y, NLK, NLN, NLRC3, NLRC4, NLRC5, NLRP1, NLRP10, NLRP11, NLRP12, NLRP14, NLRP2, NLRP3, NLRP4, NLRP6, NLRP7, NLRP9,
NLRX1, NMB, NMBR, NMD3, NME1, NME2, NME3, NME4, NME5, NME6, NME7, NME9, NMI, NMNAT1, NMNAT2, NMNAT3, NMRAL1, NMRK1, NMRK2, NMT1, NMT2, NMU, NMUR1, NNMT, NNT,
NOA1, NOAZFP, NOB1, NOC2L, NOC3L, NOC4L, NOCT, NOD1, NOD2, NODAL, NOG, NOL10, NOL11, NOL12, NOL3, NOL4, NOL4L, NOL6, NOL7, NOL8, NOL9, NOLC1, NOM1, NOMO1, NOMO2,
NOMO3, NONO, NOP10, NOP14, NOP16, NOP2, NOP53, NOP56, NOP58, NOP9, NOPCHAP1, NOS1, NOS1AP, NOS2, NOS3, NOSIP, NOSTRIN, NOTCH1, NOTCH2, NOTCH2NLA, NOTCH3, NOTCH4, NOTO, NOTUM, NOVA1,
NOVA2, NOX1, NOX3, NOX4, NOX5, NOXA1, NOXO1, NOXRED1, NPAS1, NPAS2, NPAS3, NPAS4, NPAT, NPB, NPBWR1, NPBWR2, NPC1, NPC1L1, NPC2, NPDC1, NPEPL1, NPEPPS, NPFFR1, NPFFR2, NPHP1,
NPHP3, NPHP4, NPHS1, NPIPB15, NPIPB2, NPIPB4, NPIPB8, NPL, NPLOC4, NPM1, NPM2, NPM3, NPNT, NPPB, NPPC, NPR1, NPR2, NPR3, NPRL2, NPRL3, NPSR1, NPTN, NPTX1, NPTX2, NPTXR,
NPVF, NPW, NPY, NPY1R, NPY2R, NPY4R, NPY5R, NQO1, NQO2, NR0B1, NR0B2, NR1D1, NR1D2, NR1H2, NR1H3, NR1H4, NR1I2, NR1I3, NR2C1, NR2C2, NR2C2AP, NR2E1, NR2E3, NR2F1, NR2F2,
NR2F6, NR3C1, NR3C2, NR4A1, NR4A2, NR4A3, NR5A1, NR5A2, NR6A1, NRARP, NRAS, NRBF2, NRBP1, NRBP2, NRCAM, NRDC, NRDE2, NREP, NRF1, NRG1, NRG2, NRG3, NRG4, NRGN, NRIP1,
NRIP3, NRK, NRL, NRM, NRN1, NRN1L, NRP1, NRP2, NRROS, NRSN1, NRSN2, NRTN, NRXN1, NRXN2, NRXN3, NSA2, NSD1, NSD2, NSD3, NSDHL, NSFL1C, NSG1, NSG2, NSL1, NSMAF,
NSMCE1, NSMCE2, NSMCE3, NSMCE4A, NSMF, NSRP1, NSUN2, NSUN3, NSUN4, NSUN5, NSUN6, NSUN7, NT5C, NT5C1A, NT5C1B, NT5C2, NT5C3A, NT5C3B, NT5DC1, NT5DC2, NT5DC3, NT5DC4, NT5E, NT5M, NTAN1,
NTAQ1, NTF3, NTF4, NTHL1, NTM, NTMT1, NTMT2, NTN1, NTN3, NTN4, NTN5, NTNG1, NTNG2, NTPCR, NTRK1, NTRK2, NTRK3, NTS, NTSR1, NTSR2, NUAK1, NUAK2, NUB1, NUBP1, NUBP2,
NUBPL, NUCB1, NUCB2, NUCKS1, NUCLEOLIN, NUDC, NUDCD1, NUDCD2, NUDCD3, NUDT1, NUDT10, NUDT11, NUDT12, NUDT13, NUDT14, NUDT15, NUDT16, NUDT16L1, NUDT17, NUDT18, NUDT19, NUDT2, NUDT21, NUDT22, NUDT3,
NUDT4, NUDT4B, NUDT5, NUDT6, NUDT7, NUDT8, NUDT9, NUF2, NUFIP1, NUFIP2, NUGGC, NUMA1, NUMB, NUMBL, NUP107, NUP133, NUP153, NUP155, NUP160, NUP188, NUP205, NUP210, NUP210L, NUP214, NUP35,
NUP37, NUP42, NUP43, NUP50, NUP54, NUP58, NUP62, NUP62CL, NUP85, NUP88, NUP93, NUP98, NUPR1, NUPR2, NUS1, NUSAP1, NUTF2, NUTM1, NVL, NWD1, NWD2, NXF1, NXF3, NXF5, NXN,
NXNL1, NXNL2, NXPE1, NXPE3, NXPH1, NXPH2, NXPH3, NXPH4, NXT1, NXT2, NYAP1, NYAP2, NYNRIN, NYX, OAF, OARD1, OAS1, OAS2, OAS3, OASL, OAT, OAZ1, OAZ2, OAZ3, OBI1,
OBSCN, OBSCN-AS1, OBSL1, OC90, OCA2, OCC1, OCEL1, OCIAD1, OCIAD2, OCLN, OCM, OCM2, OCRL, OCSTAMP, ODAD1, ODAD2, ODAD3, ODAD4, ODAM, ODAPH, ODC1, ODF1, ODF2, ODF2L, ODF4,
ODR4, OFD1, OGA, OGDH, OGDHL, OGFOD1, OGFOD2, OGFOD3, OGFR, OGFRL1, OGG1, OGN, OGT, OIP5, OIT3, OLA1, OLAH, OLFM1, OLFM2, OLFM3, OLFM4, OLFML1, OLFML2A, OLFML2B, OLFML3,
OLIG1, OLIG2, OLIG3, OLR1, OMA1, OMD, OMG, OMP, ONECUT1, ONECUT2, ONECUT3, OOEP, OOSP2, OOSP3, OOSP4A, OPA1, OPA3, OPCML, OPHN1, OPLAH, OPN1SW, OPN3, OPN4, OPN5, OPRD1,
OPRK1, OPRL1, OPRM1, OPTN, OR10A3, OR10A5, OR10AD1, OR10D3, OR10J1, OR10J3, OR10P1, OR10T2, OR10W1, OR10Z1, OR11G2, OR11H6, OR11L1, OR13C2, OR13C3, OR13G1, OR13H1, OR13J1, OR14I1, OR1E2, OR1F1,
OR1J1, OR1L8, OR1M1, OR1S1, OR2A14, OR2A5, OR2AG2, OR2AT4, OR2B11, OR2B2, OR2B6, OR2I1, OR2K2, OR2L13, OR2L5, OR2T1, OR2T11, OR2T12, OR2V1, OR2V2, OR2W3, OR4C12, OR4D1, OR4D10, OR4D9,
OR4K17, OR4K2, OR4X2, OR51B5, OR51B6, OR51D1, OR51E2, OR51G1, OR51I2, OR51V1, OR52A1, OR52A5, OR52B2, OR52B6, OR52K1, OR52Z1, OR56A1, OR56B4, OR5A1, OR5A2, OR5B21, OR5P3, OR6C70, OR6F1, OR6J1,
OR6K3, OR6K6, OR6N1, OR6P1, OR6Q1, OR6S1, OR7A17, OR7A5, OR7C1, OR7G1, OR8B4, OR8G1, OR9A2, OR9K2, ORAI1, ORAI2, ORAI3, ORC1, ORC2, ORC3, ORC4, ORC5, ORC6, ORMDL1, ORMDL2,
ORMDL3, OS9, OSBP, OSBP2, OSBPL10, OSBPL11, OSBPL1A, OSBPL2, OSBPL3, OSBPL5, OSBPL6, OSBPL7, OSBPL8, OSBPL9, OSCAR, OSCP1, OSER1, OSGEP, OSGEPL1, OSGIN1, OSGIN2, OSM, OSMR, OSR1, OSR2,
OST4, OSTC, OSTF1, OSTM1, OSTN, OTOA, OTOF, OTOGL, OTOL1, OTOP1, OTOP2, OTOP3, OTOR, OTP, OTUB1, OTUB2, OTUD1, OTUD3, OTUD4, OTUD5, OTUD6B, OTUD7A, OTUD7B, OTULIN, OTULINL,
OTX1, OTX2, OVCA2, OVCH1, OVGP1, OVOL1, OVOL2, OVOL3, OXA1L, OXCT1, OXCT2, OXER1, OXGR1, OXLD1, OXNAD1, OXR1, OXSM, OXSR1, OXT, OXTR, P2RX1, P2RX2, P2RX3, P2RX4, P2RX5,
P2RX6, P2RX7, P2RY1, P2RY10, P2RY11, P2RY12, P2RY13, P2RY14, P2RY2, P2RY4, P2RY6, P2RY8, P3H1, P3H2, P3H3, P3H4, P4HA1, P4HA2, P4HA3, P4HB, P4HTM, PA2G4, PAAF1, PAAT, PABIR1,
PABIR2, PABIR3, PABPC1, PABPC1L, PABPC3, PABPC4, PABPC4L, PABPC5, PABPN1, PABPN1L, PACC1, PACRG, PACRGL, PACS1, PACS2, PACSIN1, PACSIN2, PACSIN3, PADI1, PADI2, PADI3, PADI4, PAEP, PAF1, PAFAH1B1,
PAFAH1B2, PAFAH1B3, PAFAH2, PAG1, PAGE1, PAGE2, PAGE2B, PAGE4, PAGR1, PAH, PAICS, PAIP1, PAIP2, PAIP2B, PAK1, PAK1IP1, PAK2, PAK3, PAK4, PAK5, PAK6, PALB2, PALD1, PALLD, PALM,
PALM2AKAP2, PALM3, PALMD, PALS1, PALS2, PAM, PAM16, PAMR1, PAN2, PAN3, PANK1, PANK2, PANK3, PANK4, PANO1, PANX1, PANX2, PAOX, PAPLN, PAPOLA, PAPOLG, PAPPA, PAPPA2, PAPSS1, PAPSS2,
PAQR3, PAQR4, PAQR5, PAQR6, PAQR7, PAQR8, PAQR9, PARD3, PARD3B, PARD6A, PARD6B, PARD6G, PARG, PARK7, PARL, PARM1, PARN, PARP1, PARP10, PARP11, PARP12, PARP14, PARP15, PARP16, PARP2,
PARP3, PARP4, PARP6, PARP8, PARP9, PARPBP, PARS2, PARVA, PARVB, PARVG, PASD1, PASK, PATJ, PATL1, PATL2, PATZ1, PAWR, PAX1, PAX2, PAX3, PAX4, PAX5, PAX6, PAX7, PAX8,
PAX9, PAXBP1, PAXIP1, PAXX, PBDC1, PBK, PBLD, PBRM1, PBX1, PBX2, PBX3, PBX4, PBXIP1, PC, PCARE, PCBD1, PCBD2, PCBP1, PCBP2, PCBP3, PCBP4, PCCA, PCCB, PCDH1, PCDH10,
PCDH12, PCDH15, PCDH17, PCDH18, PCDH19, PCDH20, PCDH7, PCDH8, PCDH9, PCDHA10, PCDHA12, PCDHA2, PCDHA3, PCDHA4, PCDHA5, PCDHA7, PCDHA8, PCDHAC1, PCDHAC2, PCDHB10, PCDHB11, PCDHB13, PCDHB14, PCDHB16, PCDHB2,
PCDHB4, PCDHB5, PCDHB7, PCDHB8, PCDHB9, PCDHGA1, PCDHGA10, PCDHGA11, PCDHGA12, PCDHGA3, PCDHGA4, PCDHGA7, PCDHGA8, PCDHGA9, PCDHGB1, PCDHGB6, PCDHGB7, PCDHGC3, PCDHGC4, PCED1A, PCED1B, PCF11, PCGF1, PCGF2, PCGF3,
PCGF5, PCGF6, PCID2, PCIF1, PCK1, PCK2, PCLAF, PCLO, PCM1, PCMT1, PCMTD1, PCMTD2, PCNA, PCNP, PCNT, PCNX1, PCNX2, PCNX3, PCNX4, PCOLCE, PCOLCE2, PCP4, PCSK1, PCSK1N, PCSK2,
PCSK4, PCSK5, PCSK6, PCSK7, PCSK9, PCTP, PCYOX1, PCYOX1L, PCYT1A, PCYT1B, PCYT2, PDAP1, PDC, PDCD1, PDCD10, PDCD11, PDCD1LG2, PDCD2, PDCD2L, PDCD4, PDCD5, PDCD6, PDCD6IP, PDCD7, PDCL,
PDCL2, PDCL3, PDE10A, PDE11A, PDE12, PDE1A, PDE1B, PDE1C, PDE2A, PDE3A, PDE3B, PDE4A, PDE4B, PDE4C, PDE4D, PDE4DIP, PDE5A, PDE6A, PDE6B, PDE6D, PDE6G, PDE6H, PDE7A, PDE7B, PDE8A,
PDE8B, PDE9A, PDF, PDGFA, PDGFB, PDGFC, PDGFD, PDGFRA, PDGFRB, PDGFRL, PDHA1, PDHA2, PDHB, PDHX, PDIA2, PDIA3, PDIA4, PDIA5, PDIA6, PDIK1L, PDK1, PDK2, PDK3, PDK4, PDLIM1,
PDLIM2, PDLIM3, PDLIM4, PDLIM5, PDLIM7, PDP1, PDP2, PDPK1, PDPN, PDPR, PDRG1, PDS5A, PDS5B, PDSS1, PDSS2, PDX1, PDXDC1, PDXK, PDXP, PDYN, PDZD11, PDZD2, PDZD4, PDZD7, PDZD8,
PDZD9, PDZK1, PDZK1IP1, PDZRN3, PDZRN4, PEA15, PEAK1, PEAK3, PEAR1, PEBP1, PEBP4, PECAM1, PECR, PEDS1, PEDS1-UBE2V1, PEF1, PEG10, PEG3, PELI1, PELI2, PELI3, PELO, PELP1, PEMT, PENK

Transcription factor: SMARCA4 (SWI/SNF related BAF chromatin remodeling complex subunit ATPase 4)
